Organism: Mus musculus
Source: CellMarker 2.0
Tissue: Bone marrow
Condition: normal

Marker genes (24):
- Cebpa (CCAAT/enhancer binding protein alpha): single-cell sequencing (PMID 26627738)
- Cebpe (CCAAT/enhancer binding protein epsilon): single-cell sequencing (PMID 26627738)
- Cxcr2 (C-X-C motif chemokine receptor 2): experiment (PMID 35243819)
- Elane (elastase, neutrophil expressed): single-cell sequencing (PMID 29466336)
- Etv6 (ets variant 6): single-cell sequencing (PMID 26627738)
- Fcnb (ficolin B): single-cell sequencing (PMID 29915358)
- Foxp1 (forkhead box P1): single-cell sequencing (PMID 26627738)
- Gfi1 (growth factor independent 1 transcription repressor): single-cell sequencing (PMID 26627738)
- Gstm1 (glutathione S-transferase, mu 1): single-cell sequencing (PMID 29466336, 29915358)
- Itgam (integrin alpha M): experiment (PMID 34893625)
- Lcn2 (lipocalin 2): single-cell sequencing (PMID 29466336)
- Ltf (lactotransferrin): single-cell sequencing (PMID 29466336, 29915358)
- Ly6c2 (lymphocyte antigen 6 family memberC2): experiment (PMID 33302977)
- Ly6g (lymphocyte antigen 6 family member G): experiment (PMID 34893625)
- Lyz2 (lysozyme 2): single-cell sequencing (PMID 29466336)
- Mpo (myeloperoxidase): single-cell sequencing (PMID 29466336)
- Prtn3 (proteinase 3): single-cell sequencing (PMID 29466336)
- Retnlg (resistin like gamma): experiment (PMID 33264626)
- S100a11 (S100 calcium binding protein A11): experiment (PMID 33302977)
- S100a8 (S100 calcium binding protein A8 (calgranulin A)): experiment (PMID 33264626, 34893625); single-cell sequencing (PMID 29466336)
- S100a9 (S100 calcium binding protein A9 (calgranulin B)): experiment (PMID 33264626); single-cell sequencing (PMID 29466336)
- Samsn1 (SAM domain, SH3 domain and nuclear localization signals, 1): experiment (PMID 33302977)
- Spi1 (Spi-1 proto-oncogene): single-cell sequencing (PMID 26627738)
- Stat3 (signal transducer and activator of transcription 3): single-cell sequencing (PMID 26627738)

Cell type: Neutrophil, Bone marrow
Cell Ontology: CL:0000775
Papers: Transcriptional Heterogeneity and Lineage Commitment in Myeloid Progenitors. Cell 2015 (PMID 26627738) | Population snapshots predict early haematopoietic and erythroid hierarchies. Nature 2018 (PMID 29466336) | Single-cell characterization of haematopoietic progenitors and their trajectories in homeostasis and perturbed haematopoiesis. Nature cell biology 2018 (PMID 29915358) | Tuning the Tumor Myeloid Microenvironment to Fight Cancer. Frontiers in immunology 2019 (PMID 31402908) | Monocytes and Monocyte-Derived Antigen-Presenting Cells Have Distinct Gene Signatures in Experimental Model of Multiple Sclerosis. Frontiers in immunology 2019 (PMID 31849962) | Structure-Dependent Biodistribution of Liposomal Spherical Nucleic Acids. ACS nano 2020 (PMID 31951368) | Multi-modal Single-Cell Analysis Reveals Brain Immune Landscape Plasticity during Aging and Gut Microbiota Dysbiosis. Cell reports 2020 (PMID 33264626) | Trajectory of chemical cocktail-induced neutrophil reprogramming. Journal of hematology & oncology 2020 (PMID 33302977)
